# regulation of cell growth by extracellular stimulus

Organism: Arabidopsis thaliana
Source: Gene Ontology annotations
Aspect: biological process
Evidence codes: IMP mutant phenotype

Any process in which external signals modulate the frequency, rate or extent of cell growth, the irreversible increase in size of a cell over time.

Genes annotated directly (2):
- SUR1 (Tyrosine transaminase family protein): acts upstream of or within, IMP PMID:15851402
- TTL: acts upstream of or within, IMP PMID:15319482

Identifier: GO:0001560
Synonyms: interpretation of external signals that regulate cell growth; regulation of cell growth by detection of exogenous stimulus; regulation of cell growth by sensing of exogenous stimulus; regulation of growth by exogenous signal; regulation of growth by exogenous stimuli; regulation of growth by exogenous stimulus
Parent terms: is a regulation of cell growth; part of cellular response to stimulus
